Organism: Homo sapiens
Source: miEAA, MNDR precursor

microRNAs (2):
hsa-mir-222, hsa-mir-518d

microRNA set: Diabetes mellitus gestational
